proximal/distal pattern formation involved in metanephric nephron development
Rattus norvegicus, Gene Ontology annotations

The regionalization process in which specific areas of cell differentiation are determined along a proximal/distal axis of a nephron in the metanephros. The proximal/distal axis is defined by a line that runs from the center of the kidney (proximal end) outward (distal end).

Identifier: GO:0072272
Synonyms: proximal-distal pattern formation involved in metanephric nephron development; proximal/distal metanephric nephron patterning
Parent terms: is a proximal/distal pattern formation involved in nephron development; is a pattern specification involved in metanephros development; part of metanephric nephron development
Aspect: biological process
Evidence codes: IEA electronic annotation; ISO sequence orthology

Genes annotated directly (2):
- Irx2 (iroquois homeobox 2): involved in, ISO
- Irx1 (iroquois homeobox 1): involved in, IEA; ISO
